Organism: Homo sapiens
Source: miEAA, miRPathDB GO Biological process mature

microRNAs (1):
hsa-miR-3664-5p

microRNA set: telomeric D-loop disassembly
